abnormal hippocampus CA4 region morphology
Mus musculus, Mouse Genome Informatics, Mammalian Phenotype annotations of single-gene genotypes

any structural anomaly of the region of the hippocampal formation that is comprised of mossy cells that primarily receive inputs from granule cells in the dentate gyrus in the form of mossy fibers and from pyramidal cells in CA3, and send outputs into the dentate gyrus

Identifier: MP:0008269
Synonyms: abnormal dentate gyrus hilus morphology; abnormal field CA4 of hippocampal formation; abnormal hilus of dentate gyrus morphology
Parent terms: is a abnormal dentate gyrus morphology; is a abnormal hippocampus region morphology

Genes whose perturbation gives this phenotype (4):
- Arx (aristaless related homeobox): Arx<tm1.1Jno>/Y PMID:19587282
- Ca1 (carbonic anhydrase 1): Car1<tm1.1Nju>/Car1<tm1.1Nju> PMID:37013604
- Neurod1 (neurogenic differentiation 1): Neurod1<tm1Mjts>/Neurod1<tm1Mjts> PMID:10639171
- Slc9a6 (solute carrier family 9 (sodium/hydrogen exchanger), member 6): Slc9a6<tm1Dgen>/Slc9a6<+> PMID:26515654
